parathyroid gland development
Bos taurus, Gene Ontology annotations

The process whose specific outcome is the progression of the parathyroid gland over time, from its formation to the mature structure. The parathyroid gland is an organ specialised for secretion of parathyroid hormone.

Identifier: GO:0060017
Parent terms: is a gland development; part of endocrine system development
Aspect: biological process
Evidence codes: IEA electronic annotation

Genes annotated directly (1):
- GCM2 (glial cells missing transcription factor 2): involved in, IEA
